regulation of serine C-palmitoyltransferase activity (GO:1904220)
Homo sapiens, miEAA, GO Annotations indirect mature

microRNAs (4):
hsa-miR-1252-5p, hsa-miR-3606-5p, hsa-miR-6801-5p, hsa-miR-7-5p
